Organism: Homo sapiens
Source: Enrichr library Rummagene transcription factors
Set type: gene sets mined from supplementary tables of open-access papers
Resource: https://rummagene.com/

Genes (201):
OSCAR, LIN28A, VOPP1, SDHAF2, TBXAS1, MDFIC, H4C5, ATP6V1C1, PABPC1L, SLC35G2, RETREG3, FOXO1, SOAT1, IP6K3, IFT27, PDLIM4, CLEC4E, SIN3B, ADAM28, MEIS1, SPDL1, POLE, CXCR6, GBA1, TLR1,
EMC7, DNAI7, TFEC, MAP1B, HABP4, KLRB1, SCGB1A1, KDR, DTNBP1, UGT1A7, TRIM75, PIK3R5, CDC25A, CLUH, H4C6, SEMA3F, WDR90, TMEM109, PHLDA1, TSPOAP1, USP48, SLC6A4, LUC7L, EVI2A, COMMD5,
MLLT11, PFDN5, ABHD15, CCDC47, RAB29, H4C15, RFX2, CANX, NUDT13, CPLANE2, CFL1, GNG3, GCNT2, IL10, CDH3, AGPAT1, EIF2S2, ITSN1, TTC39C, CARMIL2, FMNL2, CTRL, PLEKHO1, NFE2, TMEM121B,
RAC1, THBS1, DPP8, H4C13, TUBD1, SLC61A1, SH2D2A, ANXA6, TMEM72, ZNF18, TBC1D10C, DHRS13, ZFPM1, UBE4B, MTMR4, CNR2, CBX4, CLASP1, NOSTRIN, SRPK1, GPM6B, EPAS1, SERPINA9, TREX2, H4C16,
NDUFA11, CCL4L2, CACNA1S, KMT5A, H4C1, PCSK1, LCP1, XKR7, PLA2G2E, MARVELD1, CYRIB, NR1H3, TECPR1, RPP14, AMER2, H4C12, WBP1L, TNFAIP8, DLGAP2, TPD52L3, UGT1A8, OLR1, HPR, SUV39H1, DCLRE1C,
NLRP12, H4C2, SLC16A7, H4C3, GINS1, KAT8, TMEM229B, FGD4, ZBTB25, UGT1A9, FZD7, MRPS18A, IL36RN, MAEA, HVCN1, H4C14, APOF, GSN, EDEM2, TAF1D, UQCC1, BAIAP2, COX6A1, GPT, FBXO41,
SMARCD1, FAS, NAA25, CRYGD, S100A4, H4C4, PTGIS, UGT1A10, PPP1R14D, ARMC8, STBD1, TNRC6B, HP, LOXL3, ATF4, ANKRD42, ZRANB3, SLC25A26, SSMEM1, DVL2, CD300A, ARHGAP26, BCL6, C1R, PPARGC1B,
ITGA7, HES7, HMGCS2, H4C8, F9, GALNT14, MYB, OR51S1, DNAJC7, RCN1, CHST12, ALDH3B1, CCL4, PYGB, PRR3, ADIPOR1, SDHAF3, H4C11, ROCK2, RBM12B, MNAT1, MRPL11, PRMT3, BLOC1S4, H4C9,
CCL4L1

Set: PMC9170563-12885 2022 9665 MOESM3 ESM.docx-0-Candidata Target Genes Of CEBPB 7 CEBPB
Study: PMC9170563
